aggregates
Homo sapiens, Harmonizome dataset GeneRIF Biological Term Annotations

Set type: biological term
Association: gene-biological term associations from literature-supported statements describing functions of genes
Measurement: association by literature curation

Genes (186):
HTT, LTF, HDAC6, DOK7, RNF19A, SFTPA2, TNF, CRYGD, SQSTM1, SOD1, HSPA4, CCL21, SUMO1, PSIP1, BCL2L1, KRT18, FLNC, DVL1, LRRK2, KRT8, VIM, PGAM1, FASLG, NFE2L2, CAST,
MAVS, ATXN3, TNPO1, ELN, MUC4, KEAP1, KIDINS220, FAS, MLF1, TTR, HNRNPA2B1, SFTPC, MAP3K3, LBP, LYZ, CTSS, SERPINA1, PLP1, TRAF6, MADCAM1, COIL, GABARAPL2, C1QA, SNCA, TNFSF10,
PLA2G2A, PARK7, MUC16, AVP, PRNP, PML, TNFRSF9, SERPINA2, VAPB, SPINT2, EPM2A, KIT, LOXL1, TFEB, EGFR, FUS, CHMP2B, SCN4A, GCG, ATG7, CHRNA7, MUC2, RCAN1, CFTR, BCOR,
PFDN5, NCK1, MUC1, ADAMTS5, APLP2, IL1B, STYK1, PRKCA, XIAP, PDIA3, LMNA, HSPBP1, TLR7, UBQLN1, WDFY3, CLPB, TGM2, CSF3, GP1BA, HP, VCAN, VCP, REST, RNASE1, PIN1,
TGM3, ITGA5, HOOK2, UBB, DNAJB1, FN1, CXCL13, DNAJB2, SELP, TPPP, CHRM2, MAPK14, VTN, PRPF3, UMOD, BCL6, PRKN, INS, CFP, F3, NFKB1, NOTCH3, SIRPB1, COL16A1, APOC2,
CSTB, DIABLO, PQBP1, SNCAIP, HNRNPA1, CRYAA, BSCL2, P4HB, CD14, CAV1, CRYAB, HMGB1, ATXN1, BIRC2, PFDN2, CEL, SLC26A4, MAP1LC3A, CALB1, PTK2, IAPP, FOXC1, ACYP2, COMT, DUSP2,
PDPN, HSPA8, CHGA, PLAT, CXCL8, DNAJB6, HSPB8, SLC4A1, ATXN7, MAPK3, POMC, NDEL1, TP53, GAS6, FGF2, COL4A5, APP, SYK, TRIM5, PRKCG, SLC6A3, CTSB, DRD1, DVL2, MAPT,
APCS, MYD88, PDE3A, CASC3, GAPDH, ZNF239, TARDBP, DISC1, HECW1, FOXL2, PABPN1
